GO term: ATP-dependent H3-H4 histone complex chaperone activity
Species: Candida parapsilosis CDC317
Database: Gene Ontology annotations
Description: A histone chaperone that carries a H3-H4 histone complex, driven by ATP hydrolysis.
Identifier: GO:0140665
Synonyms: H3-H4 dimer loading activity; histone H3-H4 dimer loading activity
Parent terms: is a H3-H4 histone complex chaperone activity; is a ATP-dependent histone chaperone activity
Aspect: molecular function
Evidence codes: IEA electronic annotation

Genes annotated directly (1):
- CPAR2_502540 (uncharacterized protein): enables, IEA
